# levamisole CTD 00006205

Organism: Homo sapiens
Source: Enrichr library DSigDB
Set type: genes related to a drug: targets, kinase assay hits, perturbation signatures and literature links
Resource: http://tanlab.ucdenver.edu/DSigDB/DSigDBv1.0/

Genes (16):
- ALPL (alkaline phosphatase, biomineralization associated)
- BAK1 (BCL2 antagonist/killer 1)
- BCL2 (BCL2 apoptosis regulator)
- CLU (clusterin)
- DCC (DCC netrin 1 receptor)
- EDN1 (endothelin 1)
- ENPP1 (ectonucleotide pyrophosphatase/phosphodiesterase 1)
- NOS3 (nitric oxide synthase 3)
- PHEX (phosphate regulating endopeptidase X-linked)
- PTGS2 (prostaglandin-endoperoxide synthase 2)
- PTPN14 (protein tyrosine phosphatase non-receptor type 14)
- RB1 (RB transcriptional corepressor 1)
- RELA (RELA proto-oncogene, NF-kB subunit)
- RNGTT (RNA guanylyltransferase and 5'-phosphatase)
- TNF (tumor necrosis factor)
- TP53 (tumor protein p53)
